Gene set: bmd
Species: Homo sapiens
Database: Harmonizome dataset GeneRIF Biological Term Annotations
Description: The amount of mineral per square centimeter of BONE. This is the definition used in clinical practice. Actual bone density would be expressed in grams per milliliter. It is most frequently measured by X-RAY ABSORPTIOMETRY or TOMOGRAPHY, X RAY COMPUTED. Bone density is an important predictor for OSTEOPOROSIS. (Experimental Factor Ontology, EFO_0003923)
Set type: biological term
Association: gene-biological term associations from literature-supported statements describing functions of genes
Measurement: association by literature curation

Genes (108):
- ADAMTS18 (ADAM metallopeptidase with thrombospondin type 1 motif 18)
- ADCY10 (adenylate cyclase 10)
- ADIPOQ (adiponectin, C1Q and collagen domain containing)
- ADIPOR1 (adiponectin receptor 1)
- AHSG (alpha 2-HS glycoprotein)
- ALOX12 (arachidonate 12-lipoxygenase, 12S type)
- ALOX15 (arachidonate 15-lipoxygenase)
- ALPL (alkaline phosphatase, biomineralization associated)
- ANKH (ANKH inorganic pyrophosphate transport regulator)
- APOE (apolipoprotein E)
- AQP9 (aquaporin 9)
- AR (androgen receptor)
- BGLAP (bone gamma-carboxyglutamate protein)
- BICC1 (BicC family RNA binding protein 1)
- CASR (calcium sensing receptor)
- CD40 (CD40 molecule)
- CER1 (cerberus 1, DAN family BMP antagonist)
- CGA (glycoprotein hormones, alpha polypeptide)
- CIITA (class II major histocompatibility complex transactivator)
- CLCN7 (Cl-/H+ antiporter 7)
- CLEC16A (C-type lectin domain containing 16A)
- COL1A1 (collagen type I alpha 1 chain)
- COMT (catechol-O-methyltransferase)
- CTSK (cathepsin K)
- CYP17A1 (cytochrome P450 family 17 subfamily A member 1)
- CYP19A1 (cytochrome P450 family 19 subfamily A member 1)
- CYP2C19 (cytochrome P450 family 2 subfamily C member 19)
- CYP2C9 (cytochrome P450 family 2 subfamily C member 9)
- CYP2D6 (cytochrome P450 family 2 subfamily D member 6 (gene/pseudogene))
- DIO2 (iodothyronine deiodinase 2)
- DKK1 (dickkopf Wnt signaling pathway inhibitor 1)
- DMD (dystrophin)
- ESR1 (estrogen receptor 1)
- ESR2 (estrogen receptor 2)
- ESRRA (estrogen related receptor alpha)
- FABP3 (fatty acid binding protein 3)
- FAM3C (FAM3 metabolism regulating signaling molecule C)
- FGFR1 (fibroblast growth factor receptor 1)
- FLNB (filamin B)
- FLT3 (fms related receptor tyrosine kinase 3)
- FOXC2 (forkhead box C2)
- FTO (FTO alpha-ketoglutarate dependent dioxygenase)
- GC (GC vitamin D binding protein)
- GGPS1 (geranylgeranyl diphosphate synthase 1)
- GHRL (ghrelin and obestatin prepropeptide)
- GPRC6A (G protein-coupled receptor class C group 6 member A)
- HOXD4 (homeobox D4)
- ICAM1 (intercellular adhesion molecule 1)
- IFNG (interferon gamma)
- IGF1 (insulin like growth factor 1)
- IGF1R (insulin like growth factor 1 receptor)
- IGFBP2 (insulin like growth factor binding protein 2)
- IL1A (interleukin 1 alpha)
- IL1RN (interleukin 1 receptor antagonist)
- IL6 (interleukin 6)
- ITGA1 (integrin subunit alpha 1)
- ITLN1 (intelectin 1)
- LEP (leptin)
- LEPQTL1 (Leptin, serum levels of)
- LEPR (leptin receptor)
- LGR4 (leucine rich repeat containing G protein-coupled receptor 4)
- LRP4 (LDL receptor related protein 4)
- LRP5 (LDL receptor related protein 5)
- LRP6 (LDL receptor related protein 6)
- MEF2C (myocyte enhancer factor 2C)
- MSTN (myostatin)
- MTHFR (methylenetetrahydrofolate reductase)
- MTTP (microsomal triglyceride transfer protein)
- NOG (noggin)
- NOS3 (nitric oxide synthase 3)
- NR1I3 (nuclear receptor subfamily 1 group I member 3)
- NR3C1 (nuclear receptor subfamily 3 group C member 1)
- PARP1 (poly(ADP-ribose) polymerase 1)
- PLIN1 (perilipin 1)
- PON1 (paraoxonase 1)
- PPARG (peroxisome proliferator activated receptor gamma)
- PPARGC1A (PPARG coactivator 1 alpha)
- PRDM2 (PR/SET domain 2)
- PTH (parathyroid hormone)
- PTPN22 (protein tyrosine phosphatase non-receptor type 22)
- PYY (peptide YY)
- QPCT (glutaminyl-peptide cyclotransferase)
- ROR2 (ROR family WNT receptor 2)
- RUNX2 (RUNX family transcription factor 2)
- SERPINE1 (serpin family E member 1)
- SFRP1 (secreted frizzled related protein 1)
- SHBG (sex hormone binding globulin)
- SMAD2 (SMAD family member 2)
- SOST (sclerostin)
- SP110 (SP110 nuclear body protein)
- SPP1 (secreted phosphoprotein 1)
- TGFB1 (transforming growth factor beta 1)
- TGFBR3 (transforming growth factor beta receptor 3)
- THRA (thyroid hormone receptor alpha)
- TIMP2 (TIMP metallopeptidase inhibitor 2)
- TNF (tumor necrosis factor)
- TNFRSF11A (TNF receptor superfamily member 11a)
- TNFRSF11B (TNF receptor superfamily member 11b)
- TNFSF11 (TNF superfamily member 11)
- TRPS1 (transcriptional repressor GATA binding 1)
- TSHB (thyroid stimulating hormone subunit beta)
- TSHR (thyroid stimulating hormone receptor)
- VDR (vitamin D receptor)
- VEGFA (vascular endothelial growth factor A)
- VKORC1 (vitamin K epoxide reductase complex subunit 1)
- VLDLR (very low density lipoprotein receptor)
- WNT10B (Wnt family member 10B)
- WNT16 (Wnt family member 16)
